# ZSCAN12

Organism: Homo sapiens
Source: miEAA, miRTarBase mature

microRNAs (20):
- hsa-miR-548ah-3p
- hsa-miR-548x-3p
- hsa-miR-548aq-3p
- hsa-miR-6809-3p
- hsa-miR-25-3p
- hsa-miR-367-3p
- hsa-miR-32-5p
- hsa-miR-92b-3p
- hsa-miR-1236-3p
- hsa-miR-4753-3p
- hsa-miR-548j-3p
- hsa-miR-5582-3p
- hsa-miR-548ae-3p
- hsa-miR-548am-3p
- hsa-miR-548aj-3p
- hsa-miR-6515-3p
- hsa-miR-4311
- hsa-miR-653-5p
- hsa-miR-363-3p
- hsa-miR-92a-3p
